Organism: Homo sapiens
Source: Enrichr library Rare Diseases GeneRIF Gene Lists
Set type: genes associated with a disease
Resource: https://www.ncbi.nlm.nih.gov/gene/about-generif

Genes (138):
MDM2, TNF, SERPINH1, TYROBP, LBR, BMPR1B, COL6A4P1, FKBP10, COL10A1, TNFRSF11A, RAB33B, CTNNB1, ACP5, SHOX, SH3PXD2B, COL11A2, P3H1, PAPSS2, IGF1, DYNC2I2, DYNC2I1, LRRK1, FLNA, CSF1, SRC,
PCNT, CRTAP, CHST3, TXNRD2, COL1A1, TRPS1, DDR2, BMP1, FGFR2, TNFRSF11B, AMER1, KIAA0586, COL9A3, LRP5, ACAN, GNAS, PDE4D, EXT1, SOS1, TRAPPC2, IL1B, FIG4, SERPINF1, AREG, GDF5,
PTPN11, PTH1R, COL2A1, TREM2, WDR35, IDH1, EVC2, XYLT1, COL9A1, CFAP410, PLOD2, NFATC1, DYM, PCYT1A, SMARCAL1, OSTM1, FAM111A, DIO2, AIFM1, SH3BP2, COMP, INPPL1, TNFSF11, FLNB, DYNC2LI1,
EBP, KIF22, DYNC2H1, CDKN1C, RMRP, ABCC9, NPR2, PRKAR1A, CCN6, LONP1, SLC26A2, PPIB, NEK1, EXT2, EIF2AK3, IDH2, PEX7, TCIRG1, TMEM38B, MATN3, CYP19A1, MMP13, FGF23, CASP8, ARSL,
ALPL, LIFR, MAP3K7, IL6, EVC, WNT1, GRB10, COL9A2, SBDS, DYNLT2B, EXTL3, SPARC, CANT1, SEC24D, POSTN, MMP9, CA2, CLCN7, TGFB1, TRPV4, CTSK, COL11A1, IFITM5, PHF21A, ANO5,
RNU4ATAC, DMP1, RUNX2, COL1A2, TP53, SOST, FAM20C, PLEKHM1, FGFR3, GPX4, POP1, LEMD3, SNX10

Gene list: Hyperostosis corticalis generalisata
